Organism: Homo sapiens
Source: miEAA, NPInter precursor

microRNAs (4):
- hsa-mir-421
- hsa-mir-107
- hsa-mir-6838
- hsa-mir-99a

microRNA set: SNRNP200
